SYNCRIP (Homo sapiens): relations recorded in MSigDB transcription factor motif sets

SYNCRIP has its expression controlled by AR; ARNT; ATF2; ATF6; CEBPA; CEBPB; CREB1; DBP; DDIT3; E2F1; E2F4; EGR2; EGR4; FOXM1; GABPA; GABPB2; GATA1; GATA2; GATA3; GTF2A1; GTF2A2; HNF1A; HOXA4; IRF8; JUN.
SYNCRIP has its expression controlled by KAT2B; LEF1; MAF; MAX; MAZ; MECOM; MYC; NF1; NR3C1; PAX4; PDX1; PGR; RB1; SP1; SPZ1; SRF; STAT5A; TCF3; TFDP1; TFDP2; VDR; YY1; ZBTB14; ZIC2; ZIC3.